microRNA set: GO0016212 kynurenine oxoglutarate transaminase activity
Species: Homo sapiens
Database: miEAA, miRWalk GO mature

microRNAs (12):
- hsa-let-7b-5p
- hsa-miR-103a-3p
- hsa-miR-124-3p
- hsa-miR-16-5p
- hsa-miR-17-3p
- hsa-miR-193b-3p
- hsa-miR-196a-5p
- hsa-miR-340-5p
- hsa-miR-342-3p
- hsa-miR-484
- hsa-miR-92a-3p
- hsa-miR-93-3p
